Relations of Homo sapiens ZCCHC12 in curated interaction databases, through Pathway Commons

ZCCHC12 interacts with ABHD5 (IntAct/BioGRID) [PMID 32296183]; APP (BioGRID) [PMID 21832049]; APPBP2 (IntAct/BioGRID/HPRD) [PMID 16189514]; ATP6V0C (IntAct/BioGRID) [PMID 32296183]; CD207 (IntAct/BioGRID) [PMID 32296183]; CREBBP (BioGRID) [PMID 19416967]; FADD (IntAct/BioGRID) [PMID 32296183]; FATE1 (IntAct/BioGRID) [PMID 32296183]; FMR1 (IntAct) [PMID 31413325]; HTT (IntAct) [PMID 32814053]; KPNA3 (IntAct/BioGRID) [PMID 32296183]; LMO1 (IntAct/BioGRID) [PMID 32296183]; MAGEA11 (IntAct/BioGRID) [PMID 25416956, 25910212]; MCRS1 (IntAct/BioGRID) [PMID 32296183]; MX1 (BioGRID) [PMID 25447205]; PGK2 (IntAct/BioGRID) [PMID 28514442, 33961781]; PIAS4 (BioGRID) [PMID 33961781]; PNMA1 (IntAct/BioGRID) [PMID 25416956, 25910212, 26186194, 28514442, 32296183, 33961781]; PNMA2 (BioGRID) [PMID 33961781]; PNMA8A (BioGRID) [PMID 33961781]; PRMT1 (BioGRID) [PMID 16879614]; RNF40 (IntAct/BioGRID) [PMID 32296183]; RUSF1 (IntAct/BioGRID) [PMID 32296183]; SMAD1 (BioGRID) [PMID 18160706, 19416967]; SPOP (BioGRID) [PMID 28805822].
ZCCHC12 interacts with STX2 (IntAct/BioGRID) [PMID 32296183]; SUMO1 (IntAct/BioGRID) [PMID 16524884, 19416967, 25416956, 25910212]; SUMO2 (BioGRID) [PMID 16524884]; SUMO3 (IntAct/BioGRID) [PMID 32296183, 35914814]; TADA2A (IntAct/BioGRID) [PMID 32296183]; TFCP2 (IntAct/BioGRID) [PMID 25416956, 25910212]; TMEM43 (IntAct/BioGRID) [PMID 32296183]; TMEM79 (IntAct/BioGRID) [PMID 32296183]; TNF (IntAct/BioGRID) [PMID 32296183]; UBE2I (BioGRID) [PMID 32296183].